# intracellular water homeostasis

Organism: Candida albicans SC5314
Source: Gene Ontology annotations
Aspect: biological process
Evidence codes: IEA electronic annotation

A homeostatic process involved in the maintenance of a steady state level of water within a cell.

Genes annotated directly (1):
- FLC2 (flavin adenine dinucleotide transporter): acts upstream of or within, IEA

Identifier: GO:0009992
Synonyms: cellular water homeostasis
Parent terms: is a cell volume homeostasis; is a intracellular chemical homeostasis
